microRNA set: GO0051015 actin filament binding
Species: Mus musculus
Database: miEAA, miRWalk GO mature

microRNAs (26):
mmu-miR-125b-5p, mmu-miR-190a-5p, mmu-miR-362-5p, mmu-miR-181a-5p, mmu-miR-297a-5p, mmu-miR-223-3p, mmu-miR-15a-5p, mmu-miR-30e-5p, mmu-miR-149-5p, mmu-miR-19b-3p, mmu-let-7b-5p, mmu-miR-24-3p, mmu-miR-124-3p, mmu-miR-17-5p, mmu-miR-16-5p, mmu-miR-301b-3p, mmu-miR-758-3p, mmu-miR-324-3p, mmu-miR-9-5p, mmu-miR-541-5p, mmu-miR-340-5p, mmu-miR-206-3p, mmu-miR-7b-5p, mmu-miR-136-5p, mmu-miR-425-5p,
mmu-miR-30a-5p
